Transcription factor: ZNF71 (zinc finger protein 71)
Species: Homo sapiens
Database: ChEA3 tissue library, ovary
Content: genes co-expressed with the factor in samples of this tissue

Co-expressed genes (300):
COL6A2, EFEMP2, COL6A1, CACNB1, CLIP3, PTGER1, ZSWIM4, SDK2, CICP14, LRFN3, PFKL, BRD4, EMC10, SNX21, TNFRSF25, RFX1, TBC1D16, TRIM46, SIX5, B4GALNT4, PRDM15, LCNL1, WRAP73, ZSCAN25, OSBPL7,
ZNF628, KIF1A, MOB2, DSPP, MIB2, ULK1, UCK1, EIF3FP1, ZBTB46, WFS1, MEX3A, RBBP8NL, MLC1, PKN1, FGFRL1, MN1, CHFR, KCNT1, RASSF10, RPTOR, GRIK5, ADGRL1, PLXNA1, FZD10, IFITM5,
C1orf159, SLC9A8, PLEKHG5, LRPAP1, LIMS2, ZNF316, ZNF513, MGRN1, SLC6A8, CACNA1B, DMWD, CTD-2105E13.6, MGAT3, NCOR2, DMPK, ESPN, NAALADL1, ZNRF3, DGKQ, SLC34A3, LLGL1, ARVCF, GLIS2, ASPNAT, DNAJC5,
WDR6, IDUA, ASPSCR1, LRRC71, CACNA2D2, SLC12A7, MYO9B, FBLN2, H4C14, TMEM8B, JAG2, GTPBP6, DENND4B, PTPN23, NOTCH3, LFNG, SKI, TCEA2, WIZ, FZD2, AHDC1, SLC26A1, TSPEAR, INTS1, GFOD3P,
RUNX1, FAAP100, AKT1, UNC5B, DTX2P1, ZIC1, CRIPAK, ATN1, HCFC1, KCNJ12, CCDC183, GPR173, PLXNB1, MROH1, ALG12, SPTBN2, RILPL1, CTD-2192J16.24, PRDM16, ARHGEF17, CYP26C1, TTYH3, FSCN2, GATD3, MXRA8,
KLHL25, TMEM201, TSC2, TESK1, ABHD16B, KLHL26, MAP1S, LRP3, ERF, TMC5, NTN3, PLEKHF1, GAS1, MEGF6, RIPOR3, ZBTB48, SNED1, CHERP, DGKZ, ZNF497, GMPPB, RTEL1-TNFRSF6B, TP73, LBX2, BRME1,
RBM38, SEMA4C, H4C16, ADRA2C, CNKSR1, MATCAP1, WASH3P, BRF1, SLC27A1, CASZ1, AP000349.1, AP000349.2, SH3TC1, SCARF2, FLG, TCHH, MUC5B, ANP32CP, SETD1B, LCN8, AC012358.4, PALM3, LAMA5, PIGQ, H4C1,
H2AC18, FBN3, PKD1P1, NEURL4, CLDN3, PCDHA12, PKD1P6, COMP, GPR153, AP2A1, CCDC74B, SLC6A10P, GPR146, NPHP4, FOXK1, FOXO3B, TMEM150B, EP400, CDC5L, ZC3H4, GNB1L, PDZD4, CROCC, DIP2A, MINDY1,
WDR24, AKAP8L, LTC4S, RP11-1212A22.1, TNK2, KCNJ9, MED26, HACL2, ANKRD20A11P, AC127070.1, PTPRU, POU6F2, TLX2, ANO9, CASTOR2, TMEM39B, IGSF9B, VWA1, ZNF568, ANAPC5, MIMS3P, SUSD2, CFAP157, LRP4, EHMT1,
PHLDB1, DIP2C-AS1, NOTCH1, MRI1, DHX30, PACS2, LCN10, PHRF1, NISCH, IGF2, WNK2, MED16, METTL13, TRRAP, LMTK1, RP11-262H14.5, OBSCN, PRM2, ADAMTSL2, PEX10, KRT8P46, IRF2BPL, FNTB, SAMD11, NFIX,
PCGF3, RTN4R, ELOA3P, ZBTB17, SOX12, EPS8L1, UVSSA, PLCH2, ARFRP1, GAA, TBCD, TRPV4, ACTL10, AQP12B, ADAMTS7, IFT140, LOXL1, RNF152P1, MICALL2, MC1R, RP11-540D14.8, OVOL3, CHST1, PRIMA1, CASKIN2,
ZNF646, CD276, RUNX3, BTBD2, VWF, ZNF335, MCF2L, TIMM29, POMGNT2, ZNF324, PASK, ZNF865, EXD3, CCDC71, MIER2, FGD5, RP11-21G15.1, CILP2, MAU2, SCNN1D, SETD1A, PODN, LRRC24, ALPL, SLC25A47P1
